Relations of Homo sapiens FBXL8 in MSigDB transcription factor motif sets, through Pathway Commons

FBXL8 has its expression controlled by ELK1.